Organism: Homo sapiens
Source: Enrichr library DisGeNET
Set type: genes associated with a disease
Resource: https://www.disgenet.org

Genes (43):
IHH IFT172 TTC21B NKX3-2 ALPL ORC1 GNPTAB LBR NEK1 IFT80 TAPT1 DYNC2I2 SLC35D1 GPX4 SUFU DYNC2LI1 TRIP11 SLC26A2 PTCH2 COL2A1 ORC6 PORCN FGFR3 IFT122 WDR35
COL11A2 DDR2 EVC2 EZH2 INPPL1 DDRGK1 CUL7 CEP120 FLNA COL11A1 RUNX2 PAM16 EVC DYNC2I1 PTCH1 DYNC2H1 PTH1R KIAA0586

Gene list: Short ribs
